Aeromonas salmonicida: curated Gene Ontology annotations
Source: UniProt-GOA
Evidence codes: ISS sequence or structural similarity

aspartic-type endopeptidase activity (molecular function, GO:0004190)
- tapD (Prepilin leader peptidase/N-methyltransferase): enables, ISS

cell outer membrane (cellular component, GO:0009279)
- exeD (Secretin ExeD): located in, ISS

plasma membrane (cellular component, GO:0005886)
- tapD: located in, ISS
